SLC25A21 (Homo sapiens): relations recorded in curated interaction databases

SLC25A21 interacts with A4GNT (BioGRID) [PMID 33961781]; BLVRA (BioGRID) [PMID 33961781]; CCNF (BioGRID) [PMID 36114006]; CDK7 (BioGRID) [PMID 36042349]; DNASE1L2 (IntAct/BioGRID) [PMID 26186194, 28514442, 33961781]; EGLN3 (BioGRID) [PMID 26972000]; FBXO6 (BioGRID) [PMID 22268729]; FFAR1 (BioGRID) [PMID 33961781]; NOSIP (BioGRID) [PMID 26186194]; NR2C2 (BioGRID) [PMID 30463901]; PLEKHA4 (BioGRID) [PMID 31091453]; PPIE (IntAct/BioGRID) [PMID 26186194, 28514442, 33961781]; RIPK4 (IntAct/BioGRID) [PMID 26972000]; TBX20 (IntAct/BioGRID) [PMID 26186194, 28514442, 33961781].